Transcription factor: VSX2 (visual system homeobox 2)
Species: Homo sapiens
Database: ChEA3 tissue library, colon
Content: genes co-expressed with the factor in samples of this tissue

Co-expressed genes (300):
GPR139, OR10D3, MTCO3P35, KRTAP10-5, MTCYBP13, MTND4P22, RPL5P21, OR2T34, BPIFB6, ERVW-2, CRIPTOP6, AC005255.6, MTCO2P31, GS1-600G8.4, HNRNPA3P13, AC003958.6, SIGLEC29P, DNAJB8, MTND1P16, OR7E8P, OR6C4, OR5D16, MFRP, AC063979.1, IL9RP2,
MAS1LP2, SDR42E1P5, IL36B, E2F4P1, PPP1R26P5, CICP8, AC006548.26, GS1-388B5.1, OR7E105P, SPATA31D1, VN1R46P, BRWD1P3, SPEM1, KRTAP4-11, TEX13B, MTCO1P1, CYP2A7P1, KCTD9P3, SPATA31A3, AL137860.1, EDDM3DP, GARIN3, MTATP6P17, AC073135.4, MTCO1P9,
NANOS2, TP53TG3HP, OR6C7P, CHIA, KRTAP10-1, EIF4E1B, RP11-674I16.1, NUCLEOLINP2, RP11-460E7.8, OR2T7, OR2N1P, RP11-577N1.2, AF003529.2, RP11-524L6.4, RP1-232L22__A.1, GAPDHP47, SP7, MTCYBP23, OR7E31P, RP11-552E4.3, RP11-1109M24.13, RP13-36G14.3, FKBP4P8, PRR30, FAM180B,
CTD-3116E22.6, SSX5, TXNDC8, FGF17, OR7E115P, USP17L6P, LIPN, VN1R79P, USP17L9P, RP11-126O22.3, KRTAP10-9, GCNT1P5, IL9, MS4A14, UPF3AP1, OR2M1P, CYP2F1, FCGR2C, RP11-989E6.11, OR2AK2, HLA-DRB9, OR7E93P, OR7E83P, RP11-477J21.2, MC2R,
OR13D2P, OR51T1, CH17-248H7.3, RP11-925D8.3, RP11-392L5.2, AC009299.4, SRRM4, AC026369.1, OR6C74, PCARE, CTB-83J4.3, TP53TG3E, CLEC4F, CH17-8C20.5, SHISA7, RP11-553D4.2, RP11-311B14.1, RP11-12A2.1, LL22NC03-84E4.13, RP11-521C20.1, HLA-DRB8, ST8SIA2, UBQLN3, HTR1DP1, CTTNBP2,
OR5S1P, PSMD8P1, CCL3L3, CCL3L1, U82671.8, SPATA31D3, ADGRE4P, RP11-34E5.4, CFAP99, OR10J1, SSX2B, GSTA5, PRAMEF18, AC009237.10, OR4F13P, IGHEP2, MTND5P32, MUC16, DEFB119, NANOGP4, KCNK16, MTCO1P48, CH17-39B16.2, ZFHX2, ZDHHC22,
HNRNPA3P15, CYP11A1, OR2T6, OR8B8, GOLGA6L7, SLITRK2, FAM231A, KIR3DL3, GS1-383H3.6, C10orf53, MTND6P17, SIGLEC30P, RP11-98J23.1, RP11-507K12.1, OR10AD1, ANKRD60, EGR2, RP1-43O17.2, PLAUR, RP11-632K20.6, FNTAP1, KLF3P1, UBL4B, RP11-244K5.6, RPL12P5,
OR6N1, H1-8, OR52E2, ST8SIA3, BP-2171C21.4, SHC1P1, NLRP3, TEX47, OR7E109P, USP17L22, CSF1R, SIPA1L1, ZKSCAN7P1, MTATP6P22, WBP1LP7, OR10Z1, OR7E94P, MTND2P7, IL1B, NR4A2, RP11-640B6.1, DNM1P34, DIPK1C, OR7E66P, IGHV3-30-2,
MTND6P10, OR7E136P, CCRL2, KLF8P1, SPC25, HSPD1P15, GOLGA6B, CCL3, GABRP, SPIN2A, BSN, MEPE, SPATA31A6, CD101, RP11-321E2.2, RCVRN, GPR84, OR7E37P, CCL4, DCDC1, MTRNR2L11, RP11-452K12.6, RP11-848G14.5, KDM6B, RP11-359H3.4,
CCL4L2, CH507-254M2.4, OR4C15, HCN4, OR2AT4, POM121L12, IL1A, PHACTR1, ATP13A5, CLUHP4, RP1-53C18.3, PRDM1, POM121L2, RP11-104H15.12, CCDC140, FGF6, OR52J1P, MUC15, OR51G1, CTC-498M16.3, RP11-368M16.5, ZNF331, CIITA, GAB2, TPPP2,
OR2AJ1, FTHL18P, OR2B11, OR5B2, KIR2DP1, CSTP2, NUP210P1, ZEB2, MS4A4E, TTYH2, CDH22, COP1P1, ESRRAP1, PRM1, KRTAP9-2, GFRA2, HHATL, LIN28AP1, ATG7, MAGEC3, RP11-160N1.11, MVB12B, P2RX2, CST5, FPR3,
AC084121.17, RRN3P2, OR12D2, TMEM114, HIVEP3, RP11-747H12.3, MTCYBP3, GPR183, GPC2, AOAH, HERC2P5, HLA-DRB7, HERC2P8, KRT82, GLP1R, OR4A42P, EFNB3, RP11-549A6.1, AC005014.5, FAM186B, AC079325.6, PTGS2, PRMT8, RP11-216N14.5, ARK2C
